Organism: Homo sapiens
Source: Harmonizome dataset HMDB Metabolites of Enzymes
Set type: metabolite
Association: protein-metabolite associations by manual literature curation
Measurement: association by literature curation

Genes (34):
PNLIPRP2, APOE, SLC27A1, MOGAT2, DGAT1, MGLL, MTTP, MOGAT1, CPT1B, P4HB, CETP, CPT2, MOGAT3, PNLIP, DGAT2, APOA4, LPL, CES1, APOC3, LIPG, PLB1, PNPLA3, CPT1A, APOA1, PNLIPRP1,
LIPA, APOA5, LIPE, CD36, CEL, APOB, LIPF, LIPC, PNPLA4

Gene list: TG(20:4(8Z,11Z,14Z,17Z)/22:6(4Z,7Z,10Z,13Z,16Z,19Z)/22:6(4Z,7Z,10Z,13Z,16Z,19Z))
Link: http://www.hmdb.ca/metabolites/HMDB55679
